Ifosfamide Metabolism Pathway
Mus musculus, PathWhiz, Enrichment Map gene sets

Identifier: PW000581
Note: members projected from human orthologs

Genes (6):
Cyp3a16, Cyp2b10, Aldh3a1, Aldh1a1, Cyp2c65, Cyp2a5
